# HP_ABNORMAL_MIDDLE_EAR_MORPHOLOGY

Organism: Homo sapiens
Source: MSigDB 2026.2.Hs, Human Phenotype Ontology

Abnormal middle ear morphology. An abnormality of the morphology or structure of the middle ear. [HPO_CONTRIBUTOR:DDD_mbitner-glidicz]

Members (400):
A2ML1, ABCC6, ACP5, ADA, ADA2, ADAT3, AGA, AGR2, AHDC1, AIRE, AK2, ALMS1, AMOTL1, ANAPC1, ANKH, ANKRD11, AP3B1, APC2, ARHGAP29, ARHGEF38, ARL6, ARVCF, ATN1, ATXN7L3, BAP1,
BAZ1B, BBIP1, BBS1, BBS10, BBS12, BBS2, BBS4, BBS5, BBS7, BBS9, BCOR, BLM, BLNK, BMP4, BORCS8, BPTF, BRWD1, BTK, BUD23, C1QB, CARMIL2, CBLB, CCDC39, CCDC40, CCDC47,
CCNO, CD19, CD247, CD28, CD3D, CD3E, CD3G, CD4, CD40LG, CD79A, CD79B, CDC42BPB, CDCA7, CDH1, CEBPE, CEP19, CEP290, CFAP221, CFAP298, CFAP300, CFAP418, CFAP45, CFAP52, CFAP74, CFI,
CIITA, CLCN7, CLIP2, CLXN, COBLL1, COG1, COL11A1, COL1A1, COL1A2, COL2A1, COMT, CORO1A, CPLX1, CR2, CREBBP, CTBP1, CTLA4, CXCR4, CYBA, CYBB, CYBC1, DAW1, DCLRE1C, DDB1, DDR2,
DHCR7, DHRS3, DLG1, DLK1, DLX4, DNAAF1, DNAAF11, DNAAF19, DNAAF2, DNAAF3, DNAAF4, DNAAF5, DNAAF6, DNAH1, DNAH11, DNAH5, DNAH7, DNAH9, DNAI1, DNAI2, DNAJB13, DNAJC30, DNAL1, DOCK11, DOCK2,
DOCK8, DPF2, DPP9, DRC1, DRC2, DRC4, DYRK1A, EFTUD2, EIF4H, ELANE, ELN, ENPP1, EP300, EYA1, EYA4, FBXO11, FCGR3A, FEM1B, FGF3, FGFR2, FGFR3, FKBP6, FLNA, FLT3LG, FMR1,
FOCAD, FOXJ1, FOXL1, FOXN1, FOXP1, FRAS1, FZD2, G6PC3, GAS2L2, GATA2, GDF6, GLRA2, GNB2, GNPTAB, GNS, GP1BB, GRHL3, GTF2I, GTF2IRD1, GTF2IRD2, GUSB, H4C3, H4C5, HEPHL1, HIRA,
HLA-DPA1, HLA-DPB1, HYAL1, HYDIN, ICOS, ICOSLG, IDS, IDUA, IFT172, IFT27, IFT74, IGHG2, IGHM, IGKC, IGLL1, IKBKB, IKBKG, IKZF2, IL11RA, IL17RA, IL21R, IL2RB, IL2RG, IL6R, IL6ST,
IL7R, INSR, IRF4, IRF6, ITPR3, JAGN1, JAK3, JMJD1C, KAT6A, KDM6A, KDM6B, KIF15, KMT2A, KMT2D, KMT5B, LBR, LETM1, LIG1, LIMK1, LRBA, LRRC56, LRRC7, LRRC8A, LZTFL1, MAGT1,
MAN2B1, MAP3K7, MAPK1, MCIDAS, MEG3, METTL27, MGP, MKKS, MKS1, MLXIPL, MNS1, MSX1, NAA10, NBN, NCF1, NCF2, NCF4, NCKAP1L, NECTIN1, NEK10, NELFA, NFIX, NFKB2, NFKBIA, NHEJ1,
NIPBL, NKX2-1, NME5, NME8, NOG, NOTCH3, NPHP1, NSD1, NSD2, NXN, OCRL, ODAD1, ODAD2, ODAD3, ODAD4, OFD1, OSTM1, PAN2, PCYT1A, PDCD1, PDGFRA, PGM1, PGM3, PHIP, PIGG,
PIGH, PIK3CD, PIK3CG, PIK3R1, PLCG2, PLD4, PNP, POGZ, POLR1A, POLR1D, POLR3A, POU3F4, PRKAR1B, PRKCD, PRTN3, PSMB8, PSMD12, PTEN, PTPN22, RAC1, RAC2, RAD21, RAG1, RAG2, RAI1,
RAP1B, RELB, RFC2, RFX5, RFXANK, RFXAP, RIC1, RNF168, RNF2, RNU4-2, RNU4ATAC, ROR2, RPGR, RPL11, RREB1, RSPH1, RSPH3, RSPH4A, RSPH9, RTL1, RUNX2, SCAPER, SCLT1, SDCCAG8, SEC24C,
SEC61A1, SETBP1, SETD2, SH3KBP1, SHARPIN, SIN3A, SIX1, SIX5, SLC25A12, SLC35C1, SLC37A4, SLF2, SMARCA4, SMARCD2, SMG9, SNX10, SPAG1, SPEF2, SPI1, SPINK5, SPTBN1, SRCAP, SRY, STAG2, STAT3,
STIM1, STK36, STX1A, SYK, TAF1, TAF11, TAF4, TAOK1, TAP1, TBC1D32, TBL2, TBX1, TBX4, TCF3, TCIRG1, TFAP2A, TFE3, TGDS, THRB, TLK2, TLR8, TMCO1, TMEM270, TNFRSF13B, TNFRSF13C,
TNFSF11, TNRC6B, TOP2B, TP63, TP73, TPP2, TRAC, TRAF3, TRIM32, TTC12, TTC8, UBB, UFD1, UNC119, USB1, USP26, VPS37D, WAS, WDPCP, WDR26, WFDC2, ZEB2, ZFPM2, ZMYND10, ZNF341

Exact source: HP:0008609
